# fruit replum development

Organism: Arabidopsis thaliana
Source: Gene Ontology annotations
Aspect: biological process
Evidence codes: IMP mutant phenotype

The process whose specific outcome is the progression of the fruit replum over time, from its formation to the mature structure. The fruit replum is a portion of fruit placenta tissue that divides a fruit into two or more chambers and develops from a replum.

Genes annotated directly (2):
- WOX13 (WUSCHEL related homeobox 13): involved in, IMP PMID:22946675
- NTT (C2H2-type zinc finger family protein): involved in, IMP PMID:25039392

Identifier: GO:1990058
Parent terms: is a post-embryonic development; is a plant gross anatomical part developmental process; part of fruit development
